microRNA set: GEMIN4
Species: Homo sapiens
Database: miEAA, NPInter mature

microRNAs (3):
hsa-miR-193b-3p, hsa-miR-28-3p, hsa-miR-331-3p
